congenital disorder of glycosylation type IIj
Xenopus laevis, Alliance of Genome Resources disease annotations

A congenital disorder of glycosylation type II that has material basis in an autosomal recessive mutation of the COG4 gene on chromosome 16q22.1.

Identifier: DOID:0070262
Synonyms: carbohydrate deficient glycoprotein syndrome type IIj; CDG2J; CDG IIj; CDGIIj; CDG syndrome type IIj; COG4-CDG
Parent terms: is a congenital disorder of glycosylation type II; is a autosomal recessive disease
Evidence codes: IEA electronic annotation

Associated genes (1):
- cog4.L (component of oligomeric golgi complex 4 L homeolog): implicated via orthology, IEA based on COG4 (Hsa)
